Organism: Homo sapiens
Source: ChEA3 tissue library, breast
Content: genes co-expressed with the factor in samples of this tissue

Co-expressed genes (300):
ANKRD63, SOST, AC073150.6, CTD-2343P13.1, KRTAP9-3, OLIG3, NUTM1, CDK20, NEK4P2, RP11-478B9.3, RP11-544H14.1, MED15P6, RP4-593A12.1, OR6C4, AC090505.5, PRAMEF26, MRPS33P3, AC007136.1, DKKL1, RP11-385M4.3, RFPL3, FEM1AP4, LLNLF-136C3.1, GAMTP2, RP11-615I2.3,
KRT18P4, MTND2P20, TAAR5, PRDX3P3, AKR1B1P6, CCDC149, EXOSC3P2, ZP3, TMEM97P2, ABC9-43961700F1.1, ANKS6, FAM220BP, KCNK16, CEACAMP5, AC069154.4, IGHV2OR16-5, RP11-434C1.5, OR52A1, AKR1D1P1, OR5B3, MIPEPP1, HNRNPA1P40, AC009014.3, RP11-575G13.3, RP11-158L12.2,
MTCYBP10, KRTAP9-2, RP11-118D22.3, RP11-88L20.1, FEM1AP2, RP11-48O20.5, CCL17, RP11-98L5.5, TECTB, AC073091.2, AF121897.4, RP11-359P18.5, KRTAP10-10, HNRNPA1P69, GPHA2, MED15P7, AC004987.10, MYCLP2, TMEM273, RP11-278L15.4, CA15P1, RP11-21G20.4, RP11-224O19.5, FLYWCH1P1, INKA2,
GSTA5, ELOCP32, MTHFD2P4, RP4-614C10.1, LINC02694, RP11-758H6.1, AC007908.1, RP11-638O6.1, MAGEB5, GGTLC4P, CTC-327F10.1, RP11-278L15.3, RPS12P15, GGTLC5P, OTOG, CDIPTOSP, RP11-98P2.1, P2RX6, RP11-427E4.1, ARL5AP2, IGHV3OR16-16, CCNB1IP1P1, REXO1L3P, RBFOX3, RP5-1059H15.1,
QRSL1P2, VAX2, HOXB1, RP4-810F7.1, AL133247.3, RP4-663N10.3, AKR1B10P1, RABL2B, OR52B2, ELOCP30, IGKV2OR2-1, CTD-2315A10.2, UNC93B6, TBC1D22A, RP11-366M4.18, PLEKHD1, DNAJB3P, GOLGA2P1, GLI1, RFPL3S, ATOH1, MTND4P25, RP4-753D5.3, GGT3P, MTND4P21,
RAB9BP1, CCDC187, RP11-138A23.1, RP11-740D6.3, TEX56P, RP11-365D9.1, STRCP1, TP53TG3GP, OR5AK3P, RP11-228G3.1, SPATA31C2, GPR61, RPL7P25, RP11-295B17.6, RP11-265D19.7, HYAL6P, NUP210P1, RCC2P7, AL360294.1, C9orf85, RP11-12A20.4, CTD-2008P7.7, DCAF13P3, OR1P1, OR51R1P,
RAET1M, PRAMEF11, AC005077.5, FEM1AP1, RP11-144A16.5, CCDC140, RP11-813B8.2, PHB1P2, BPIFA4P, OR4R3P, ACCS, GGT8P, MTND6P10, CCNT2P1, PIP5K1P2, TRBV6-4, CTD-2336O2.2, MTND5P23, IL31RA, HMGB4, CICP13, JADE2, CDC20P1, C19orf84, MROH3P,
RP11-986E7.2, RP11-428F18.2, RCC2P5, OR8B12, KRTAP9-8, RP11-249C24.12, CFC1B, PRPH, ZNF16, ARGFXP1, RNF138P2, KRTAP12-3, RILP, ESCO1, STRC, BCLAF1P1, GPR3, GUCY2GP, ZNF526, OR51I1, ZNF214, NME1P1, OR10AF1P, RNF113B, YRDCP2,
LILRP1, PHKBP1, RP4-609E1.2, GRAMD4P1, RP11-191L9.5, SPATA22, RPL5P16, PHB1P14, SIGLEC11, C1orf94, RP6-186E3.1, RP11-841C19.4, OR51E1, SATL1, RP11-505K9.3, SH3GL2, RP3-455E7.1, BNIP3P2, HCN4, SHISA7, CES4A, CFL1P7, SRMP1, GOLGA8S, RP11-344L13.1,
RP11-272M24.2, FSD1, RP3-486D24.1, AF003529.2, RP11-507J18.1, OR10N1P, CCL24, OR10J6P, PAX6, OR7E4P, COL26A1, GTF3AP6, EIF2AP4, ANKRD33, IGHVIII-67-4, GAS2L2, CEND1, AC074117.13, AC009541.1, SPDYE19P, AC213203.1, RP3-474G15.1, HAUS8, GPN2, RP11-96K14.1,
APOO, TUBB8P5, OR52S1P, UBE3AP2, ZNF705G, DDX39BP2, ACER1, PPIAP7, GLI2, C2CD4D, CSTP2, MTHFD1P1, RP11-534I8.1, GGTLC3, IGHV1OR15-2, RP11-12A20.13, KLF18, ZNF790, ZNF346, KRT18P24, OR5AL1, PRAMEF17, AL928654.7, RP11-468N14.10, SPATA31E2P,
STKLD1, KRT18P3, BCL2L13, CCT6P2, TPTE2, GS1-259H13.13, RP11-834C11.12, PTGER1, OR52E2, VN1R96P, NPC1L1, KRT18P45, RP11-1036F1.1, FAR2, FRG1HP, ZNF587P1, CDKN2C, OR4K16P, SNX18P23, SEBOX, OR5AR1, SPATA45, IGHV3-47, RPS11P6, MAGEL2

Transcription factor: KLF14 (KLF transcription factor 14)
